46,XY sex reversal 7
Rattus norvegicus, Alliance of Genome Resources disease annotations

A 46 XY sex reversal characterized by an XY karyotype, phenotypically female genitalia and failure to develop secondary sexual characteristics at puberty including menstruation that has material basis in homozygous or compound heterozygous mutation in DHH on chromosome 12q13.12.

Identifier: DOID:0111774
Synonyms: DHH-related 46,XY gonadal dysgenesis, complete; DHH-related 46,XY gonadal dysgenesis, complete or partial; DHH-related 46,XY sex reversal, partial or complete; GDXYM; SRXY7; XY gonadal dysgenesis, male limited
Parent terms: is a autosomal recessive disease; is a 46,XY complete gonadal dysgenesis
Evidence codes: IEA electronic annotation

Associated genes (1):
- Dhh (desert hedgehog signaling molecule): implicated via orthology, IEA based on DHH (Hsa)
